GO term: negative regulation of ERAD pathway
Species: Aspergillus nidulans FGSC A4
Database: Gene Ontology annotations
Description: Any process that stops, prevents or reduces the frequency, rate or extent of ERAD pathway.
Identifier: GO:1904293
Synonyms: down regulation of endoplasmic reticulum-associated degradation; down regulation of ERAD pathway; down-regulation of endoplasmic reticulum-associated degradation; down-regulation of ERAD pathway; downregulation of endoplasmic reticulum-associated degradation; downregulation of ERAD pathway
Parent terms: is a negative regulation of proteasomal protein catabolic process; is a negative regulation of response to endoplasmic reticulum stress; is a regulation of ERAD pathway
Regulates: negatively regulates ERAD pathway
Aspect: biological process
Evidence codes: IBA biological aspect of ancestor

Genes annotated directly (2):
- ANIA_10722 (ubiquitin-specific protease UBP2): involved in, IBA
- ANIA_11102 (ubiquitin-specific protease UBP6): involved in, IBA
